Organism: Homo sapiens
Source: Harmonizome dataset HPO Gene-Disease Associations
Set type: phenotype
Association: gene-phenotype associations by mapping disease genes to disease phenotypes
Measurement: association by data aggregation

Genes (10):
- AGK (acylglycerol kinase)
- JAK2 (Janus kinase 2)
- NR3C1 (nuclear receptor subfamily 3 group C member 1)
- PGM1 (phosphoglucomutase 1)
- PIGT (phosphatidylinositol glycan anchor biosynthesis class T)
- POMGNT1 (protein O-linked mannose N-acetylglucosaminyltransferase 1 (beta 1,2-))
- SH2B3 (SH2B adaptor protein 3)
- TAFAZZIN (tafazzin, phospholipid-lysophospholipid transacylase)
- TWNK (twinkle mtDNA helicase)
- VHL (von Hippel-Lindau tumor suppressor)

Set: fatigue
A subjective feeling of tiredness characterized by a lack of energy and motivation. (Human Phenotype Ontology, HP_0012378)
Link: http://compbio.charite.de/hpoweb/showterm?id=HP:0012378
